GO term: protein tetramerization
Species: Sus scrofa
Database: Gene Ontology annotations
Description: The formation of a protein tetramer, a macromolecular structure consisting of four noncovalently associated identical or nonidentical subunits.
Identifier: GO:0051262
Synonyms: protein tetramer assembly; protein tetramer biosynthesis; protein tetramer biosynthetic process; protein tetramer formation
Parent terms: is a protein complex oligomerization
Child terms with annotated genes: protein homotetramerization (38); protein heterotetramerization (7)
Aspect: biological process
Evidence codes: IEA electronic annotation

Genes annotated directly: involved in, IEA (19):
SHMT2, FKRP, STK4, KCNC3, TP73, SNUPN, TP53, TRPM3, TRPM7, CPSF7, TRPM1, TRPM6, OXA1L, PKD2L1, MS4A1, KCNC1, TP63, SNCA, STK3

Further genes annotated to more specific terms (41):
ACACA, ACACB, ACOT13, ALDH1A3, ALDH9A1, APIP, APPL2, AQP2, AQP5, CRTC1, CRTC2, CRTC3, CTH, DNM1, FARSA, GBP5, GLS, GNMT, HCN1, HSD17B10, HSD17B8, ICAM5, ITPR1, ITPR3, KCNJ2,
KRT1, KRT10, ME1, PKD1, RRM1, RYR1, SAMHD1, SOD2, SYCP1, THG1L, TK1, TRPA1, TRPM2, TRPM4, USP16, VASP
